# STAT5B (signal transducer and activator of transcription 5B)

Organism: Homo sapiens
Source: ChEA3 tissue library, ovary
Content: genes co-expressed with the factor in samples of this tissue

Co-expressed genes (300):
WDR81, RAB44, ATG2A, DNHD1, MICAL1, TMEM94, SLC49A3, PSTPIP1, SH2D7, CDH22, WFIKKN1, CICP20, GNB5, DGKD, RFPL3S, THBD, SLC1A7, SPHK1, SPATA31A7, P2RX6, CCDC154, ASS1P1, TSSK3, CALR4P, TEDDM1,
ATRIP, AC018442.1, ZNF775, YBX1P7, MMP28, RP11-995C19.2, PTCRA, KIF21B, LGALS7, C6orf47, SEPTIN4, CICP11, RP1-4G17.5, HDAC6, IRX1, TNS2, KDM4B, MTND1P11, RP11-97N10.1, SOX10, RP11-397E7.4, TEKTIP1, RP11-677O4.4, KRTAP10-13P, AMELX,
IFNL4, RP6-218J18.2, BTN1A1, RP11-747H12.1, RP5-901A4.5, RAB11FIP3, LRRC8A, HHIPL2, PNPLA6, NCF1B, RP11-419M24.5, OR51H2P, MED28P8, RP11-1109M24.15, GARIN5B, Z95704.3, PKD1P5, OR51F5P, RP5-964H19.2, SUMO2P17, TNFRSF1B, WDR4, RP11-927P21.7, RP11-549A6.1, RP11-510M2.4,
SLC22A8, SLC25A5P5, ABCA17P, ATP13A1, MTND4LP10, OR2A12, ZCCHC14, AC006509.4, OR52I1, KRT8P23, RP11-296P7.4, RP11-798G7.4, SUN2, OR51I1, MAMLD1, GALNTL6, RP11-565H13.3, TBC1D9B, RP11-807H22.5, SLC38A10, OR8H1, RP11-560A7.1, CTD-2258A20.3, SIGLEC1, CH507-254M2.4,
CLRN2, HSD3BP1, NAXD, WWC3, OSCAR, TAF1C, CRYAA, NLRC5, C16orf96, BEND3P2, MYL10, CHIC2, SARM1, FAM53B, MARK2P6, PHRF1, KDM5C, ABTB1, ARL2BPP1, LZTR1, IKBKG, SH2B1, FAM27E3, OGDH, EXOGP1,
BICD2, USP16, MED25, ARHGEF1, KRT78, SBF1, CROCC, GRAMD1B, FBXW8, BRWD1P3, FHIP1B, SAXO4, CTB-95D12.1, EEF1DP5, TSNARE1, TNK2, UBXN11, FIG4, ENGASE, KIAA0513, ZNF724, ATP2B3, KIF13B, RP11-355I22.8, TCAF1P1,
PGAP3, REXO1, CHCHD2P9, DUX4L27, ITGAL, CDAN1, TOM1, DPYD, BCORL1, PKD1P1, NISCH, SRRM2, TET3, TBC1D29P, PGAP6, KRTAP5-9, OTULIN, SCMH1, FCN1, PGS1, TYK2, FAM90A10, BX842568.1, PLEKHA7, PER1,
CNGA4, HDAC4, RP5-1041C10.3, HARS1, EHBP1L1, LTA, CSPG4P10, CFAP410, DIS3L2, ARVCF, SLC35G3, SP2, SIK2, RP11-140K17.2, LONP1, MTCO1P51, CC2D1B, SRCIN1, CYBC1, SEC14L1, FAAP100, ALOX5, RP11-420H19.1, OR7E8P, GIGYF1,
STARD3, RP4-583P15.15, SLC5A5, RP3-497J21.1, EPB41L2, VPS37C, GRIK5, HEXD, DOT1L, DRG1, CARD10, RP11-794P6.2, OSBPL5, SIN3B, EP400, AOC2, TBC1D3L, TAOK2, CDC42BPB, CSNK1D, EPHA1, ZBTB14, RHBDF2, IGKV1D-17, IL9RP3,
TCIRG1, LPIN3, KSR2, TBX3, IKBKGP1, RHOG, MUM1, ANAPC2, WFDC10B, AC005014.5, RP11-333A23.2, OR10R3P, CTDP1, PSEN2, FMNL1, SEC11A, TAS1R3, SGSM3, GRK2, POLG, TLN1, PLEKHG7, ZEB2, GRAMD4P8, LYL1,
LMF2, ADAMTSL4, TMEM184B, NFIC, ABCD1, HERC2, GGT1, CLCN6, ACADVL, GJA3, LEMD2, ZBED8, FBXL9P, ZDHHC8, ARHGEF4, EIF4H, DOCK5, ULK1, MAN2C1, TFE3, GALNT2, PAPLN, EIF4HP2, HSPG2, AARS2,
RP11-49K24.9, PHB1P13, GAA, POU4F3, NOD1, SLC23A2, GPC1, RAPGEF1, FA2H, CTIF, AKNA, ST3GAL4, ADCY6, SGSH, PREX1, ADARB2, RP11-196G11.1, VASH1, PCED1B, SPNS1, ENTPD6, SIPA1, AC002984.2, EPN2, SLC16A3
